Organism: Drosophila melanogaster
Source: FlyBase phenotype annotations (phenotypic class, or the anatomical structure affected)

Genes whose perturbation gives this phenotype (3):
- flw (flapwing): flw<2> PMID:410901
- Mhc (Myosin heavy chain): Mhc<13> PMID:8056306; Mhc<13>; Mhc<19> PMID:8056306
- wupA (wings up A): wupA<hdp-2> PMID:10085296; wupA<hdp-3> PMID:8052239; wupA<hdp-2> PMID:1899228

Phenotype: muscle cell of dorsal longitudinal indirect flight muscle 45a
Any muscle cell (FBbt:00005074) that is part of some dorsal longitudinal indirect flight muscle 45a (FBbt:00058884).
Identifier: FBbt:00003363
Synonyms: DLM 45a cell; DLM6 cell; muscle cell of dorsal medial muscle 45a
Parent terms: is a dorsal longitudinal indirect flight muscle cell; part of dorsal longitudinal indirect flight muscle 45a
